# Ischemic heart disease

Organism: Rattus norvegicus
Source: miEAA, MNDR mature

microRNAs (1):
- rno-miR-223-3p
